Organism: Mus musculus (genes given as human orthologs)
Source: Harmonizome dataset Allen Brain Atlas Adult Mouse Brain Tissue Gene Expression Profiles
Set type: tissue
Association: gene-tissue associations by differential expression of gene across tissues
Measurement: gene expression by in situ hybridization

High expression (309):
GIPC2, ACTBL2, MRGPRX4, PLXNA1, GBP2, SEMA3F, KIZ, HYKK, PRSS27, WDFY1, MEI1, FAM3B, EPHB1, KEL, CARS1, IFNA4, ANXA1, P2RY14, GABRB2, OR10S1, NAPSA, ATPSCKMT, YEATS4, CHRNA7, SPTBN4,
PAIP1, NUP35, DDIAS, DENND4B, BIRC3, EIF4E, SOX14, KCNAB3, LRIG3, MAB21L1, TNFRSF11A, APOH, PFAS, LITAF, ZFHX4, YARS2, SMARCD3, CXXC4, SCARF2, SH2D4A, ADGRG6, CITED2, HJURP, NHERF4, ATM,
PPP1R35, KIRREL1, TTN, PPIL4, IQGAP3, FAAP24, ADAMTS9, SHARPIN, RASEF, LRRC3C, AGO3, ZNF426, ELP6, NCDN, RDM1, SACK1F, GIP, PLCXD2, NUDT5, HNRNPM, S100A14, DEPDC1, TFAP2D, SHB, MCUB,
ZNF526, IRX1, RASGRP2, CNTN6, LRRC61, KAT2B, UBQLN2, MSRB3, KLHL6, ASGR2, KCNA2, SPATA25, CDKN3, RASSF10, SLC47A1, COL24A1, VAV2, SLC12A5, OTOA, NAXE, NETO2, ZNF692, VSIG10, EDN2, ADGRE5,
FGD1, PLK5, FOXRED2, LARP6, ADAM12, ZNF462, CRIP1, TRIM37, LRRC19, GLI3, GFOD2, SOX17, VSTM2B, TCF7L2, SMC2, HMGCLL1, L3MBTL4, CBLN2, HAUS7, ABRAXAS1, ACSF3, SEMA7A, PTRH1, NAA50, HIF1A,
WFDC9, PYGM, SEMA6A, ARHGEF10L, PFKFB1, KRT16, KIF2C, ZFHX3, METTL13, GIN1, RPP25, NECTIN4, FANCB, ARID5B, TRIM6-TRIM34, HTRA2, MEIS3, RICTOR, PSMB9, ACBD7, ADAM17, MINPP1, SLC10A3, MEGF11, SST,
RTKN2, GIMAP6, SLC37A4, PLAC8L1, SMC1A, TMEM94, PEX2, CASP8, C3orf62, CNTN4, IRX2, ZBTB37, GPR34, PLXDC1, PIM3, PHTF1, STK24, SP1, OR9Q1, ARNT, NEU3, AP1S2, SPECC1, SDSL, KCNH5,
WBP2NL, RALGAPA2, PRKD1, ACSBG1, SCP2D1, UPK2, GALNT4, KCNQ4, TRIM54, PER3, FAM228A, EMB, BBS2, PALS2, ITGB3BP, NUBP1, SEMA3B, NDST4, RDH16, HCN1, RPTOR, SRSF11, DEPDC1B, ELMOD2, LMF1,
NIPA2, TREH, CNTN5, ADAD1, GPATCH2, TRAP1, GAMT, ANGPT4, FAM221B, CYTH3, CNNM1, MYO6, RECQL, VEGFA, ZNF787, MEOX1, RBM34, SLC27A3, COCH, SH3TC2, PCSK6, ATP7B, POLR3D, BORCS6, GPR33,
PCDHB5, ARHGEF6, POLA1, RGR, CCDC182, UBE2E1, LCN6, SMAD6, SYN3, MLST8, TAAR6, INCA1, GPAM, ZNF169, C9orf152, PGAP6, NCF2, POLM, XPNPEP2, BCLAF3, ANKRD44, ZFAND1, PLA2G4B, SSB, GABRA1,
QTGAL, ODF1, LAMTOR3, DHRS1, HMGCL, PITX1, ZFP91, JSRP1, PSMC3IP, DNMT3L, ZNF335, RUNDC3B, GBGT1, MDGA2, CAVIN1, NPY, CORO6, BPIFB4, CELSR1, PPA2, TRIM10, VIRMA, ZNF398, TLE2, VWC2,
ZNF385A, CRYBG1, KLHL11, PRKAG3, KCNT1, DYDC1, INTS6L, TLCD3B, MMP27, CRISPLD2, PIGC, RTP1, TEX47, TGFBR3, MRGPRX3, FZD1, CCDC126, SPECC1L, DHX36, MECOM, CARD11, PLIN5, CACNA1S, ADARB2, SPRED3,
LIN28A, ZNF641, SHC3, DEF6, ACAP1, XAF1, PIK3R3, TRIM29, TCEAL7

Low expression (380):
C19orf47, VMA22, LOX, ALDH16A1, MGAT1, SPACA1, YAP1, PCSK4, DHX30, MYL6B, ATP11B, FGF3, AIMP2, RAG1, KIF26A, CAMK1G, SRBD1, GLS, MYO5B, C16orf96, EXO5, TMEM248, CNOT6L, ZXDC, BAIAP2L2,
ILKAP, EXOSC6, RAB3B, TOP3B, FGD2, PLOD2, KRT28, ACTN4, RNPS1, GTF3C5, TOMM6, HGFAC, SNRNP27, TMEM53, ISY1-RAB43, CMPK1, GPR174, DCXR, BCL2L2, ARHGAP25, TMEM39B, STK4, MYOM2, RABL2A, RIN2,
ARF3, LARP1, CARM1, TERF1, PNMA2, AP4M1, LRRC57, SRMS, TAPBPL, EIF2B2, KCNJ6, EXOC7, SMC5, RFC4, FDFT1, NUP43, MRPL32, H2BC10, LRP5, PGLYRP3, PIK3R4, CCDC177, MACIR, CPA5, PDZK1,
EGLN2, DPEP1, SERP1, SLC44A3, JMJD8, TRIR, DNAJA4, PLBD1, TRMT6, TRHDE, EMILIN2, EFL1, RIOX2, SASS6, BPIFB1, OSGIN1, BANF2, SHROOM1, RPL18A, ACTG1, SYT4, ASPN, IFNE, KCNG3, ACVR1C,
ZFAND2B, RALGPS2, CHCHD5, POLR2B, RBM4B, EIF2S1, KNL1, GASK1A, LMO7, RPN1, TCEAL5, ZNF474, ASPM, TSR3, GLT6D1, FAM53A, NFU1, CNOT1, CDCA7, ENKD1, ACADSB, PROZ, TMPRSS12, MIA2, CRIM1,
MRPL27, ZFP42, RUFY4, NAB1, LMBRD1, ARHGDIA, AURKB, MAPK1IP1L, DAZ2, ELOVL7, IFT52, EFHD1, SIDT1, TRPC5, SMIM8, YPEL1, NUCB2, QTRT1, PPFIA2, APOL6, RPS19, TRMT5, SLC25A32, THOP1, SNX5,
CAAP1, TRMT1L, ULBP1, MTIF2, NHP2, MMS19, DPH6, B3GALNT1, TLE1, ZNF488, GABRA2, TEX28, NFYA, TEX22, ASCC3, F9, EARS2, NTRK3, ACACB, CLPTM1L, PEAK1, PRKAG2, ACY3, GNA14, IL34,
ZDHHC5, ORMDL3, PABPC4L, MDC1, MTERF4, EMC9, SAV1, PCGF6, NR2E3, YDJC, XPC, TRAPPC5, PAN3, TRAFD1, LMAN2L, ZBTB21, SLC45A2, HOXC9, IL4, ACAA2, C1orf35, AMDHD2, YBX1, GPR62, SEC63,
USE1, PRC1, PLET1, SMG5, LIAS, TMEM79, GLMP, MNX1, GNPNAT1, NLE1, NAA60, DHCR7, ILF2, GK, KCNK7, COQ8B, IL6R, TXNDC2, TMEM52, RFC2, POC1A, MPG, MAB21L3, SLC35D2, PWP1,
REX1BD, TARM1, F2, OMA1, GPX8, GNG4, MEP1A, KAT7, POGLUT2, PPP2CA, SPMIP9, ANXA7, FIS1, FMO2, TOR4A, CXCL10, GPR65, GLB1L2, DPH7, ADI1, EPHA7, GRM2, EIF3M, NADSYN1, RAB27A,
EPM2AIP1, RCCD1, VIPR2, FBXO8, G6PC1, HAUS8, FANCG, PARVG, TAAR5, HEATR1, LDLRAP1, SI, DHRS4, TMA16, TMEM205, EFS, TRAPPC2L, TTR, GRHL1, PFDN2, TBC1D8B, ACVR2B, LYPD4, BNIPL, GPR61,
GOLGA4, IKZF3, SLC22A14, CD226, MAB21L2, MRPS12, KICS2, VPS37C, UGT1A3, CCDC32, FTCD, NUF2, SPATA13, RNF121, NRP2, C3orf38, WDR47, CMTR1, RPL22, TP53RK, CRIP3, RPS13, DTNBP1, RASSF7, EIF2AK1,
TMEM186, PPP2R1B, MMP17, AZIN1, UFSP1, NATD1, TARS1, DYTN, CDC42EP2, ANKMY2, WEE2, TAF4B, PRLR, ZNF410, GCC2, GIMAP8, H1-8, RAB44, PUSL1, FGF19, ENTREP1, CDC42BPG, CNGA1, DCAF5, ABL2,
CHRD, ABHD5, FADS1, LAMA3, TNFRSF8, NAA16, SLC22A24, GALC, BCAT2, RNF224, KCNV2, COLEC11, ZDHHC4, SPTLC1, WDR17, RNF167, DOK5, TAF7L, GALR1, LMO1, DDN, RRM2, FOXA3, PCGF1, MEPCE,
KERA, OR2T1, DEPDC7, SLC51A, FABP3, MBTD1, SERPINA3, WBP4, MTHFR, VPS28, ZNF786, NIM1K, DPPA4, SULT1C3, MLF1, TRPC7, SLC13A1, GPRC5A, FBXO42, EEFSEC, SLC26A8, SNX10, ENTPD5, HOMER2, TSEN34,
PITHD1, SYT17, RORC, FBXL21P, MUSK

Gene set: intermediate stratum of IC
